hsa-miR-587
Homo sapiens, Harmonizome dataset TargetScan Predicted Conserved microRNA Targets

microRNA 587. microRNAs (miRNAs) are short (20-24 nt) non-coding RNAs that are involved in post-transcriptional regulation of gene expression in multicellular organisms by affecting both the stability and translation of mRNAs. miRNAs are transcribed by RNA polymerase II as part of capped and polyadenylated primary transcripts (pri-miRNAs) that can be either protein-coding or non-coding. The primary transcript is cleaved by the Drosha ribonuclease III enzyme to produce an approximately 70-nt stem-loop precursor miRNA (pre-miRNA), which is further cleaved by the cytoplasmic Dicer ribonuclease to generate the mature miRNA and antisense miRNA star (miRNA*) products. The mature miRNA is incorporated into a RNA-induced silencing complex (RISC), which recognizes target mRNAs through imperfect base pairing with the miRNA and most commonly results in translational inhibition or destabilization of the target mRNA. The RefSeq represents the predicted microRNA stem-loop. [provided by RefSeq, Sep 2009] (NCBI Entrez Gene Database, 693172)

Link: http://www.targetscan.org/cgi-bin/targetscan/vert_70/targetscan.cgi?mirg=hsa-miR-587
Set type: microRNA
Association: target gene-microRNA associations predicted using conserved miRNA seed sequences
Measurement: association by computational motif search

Genes (508):
CDC27, BCKDHB, USF2, SMAD6, ADAMTS18, HSPH1, SORCS3, PTAR1, ZNF568, RAD51AP1, SKIDA1, EXOC6, PCDH19, DPP9, NUSAP1, ZMYM2, GAS6, CYBRD1, SLC5A3, PPT2, KLHDC1, ANO1, TMEM65, PCDH18, ARHGEF11,
CAMTA1, ACIN1, GNG11, CXCL8, RNF144A, E2F8, IRF6, SLIT3, CREB5, ZNF367, MAP3K2, GRIP1, ZNRF3, GDF10, PARP12, NAPG, METAP1, GALNT13, TFDP2, FILIP1L, SEPTIN10, GBF1, SAMD4A, MBNL1, LEPROTL1,
BMP3, EFNB2, ARMC8, GLI3, SMG7, PLEKHO2, PTHLH, CCDC152, ATP6V0E1, DSE, DKKL1, USP37, RIDA, NIPSNAP3A, IRF2BP2, LSM8, SLC2A2, OSR2, ZFHX4, DDX3X, PDIA3, DDO, SUCLG2, SLC12A2, GGPS1,
ANKMY2, NT5C2, QSER1, NAPEPLD, FBXO9, CALM1, EVI5, MAML1, SLC1A3, ISY1-RAB43, DLL1, CNNM4, DRAM1, RAB43, ETV1, DDX3Y, UST, RMND5A, NSD2, CDK14, NKD1, PTPRR, HYCC1, GRIA2, SSR3,
AFTPH, GNAI2, TOB1, PTCH1, PPHLN1, CACNB4, CCN1, SLC4A4, MIMS2, POFUT1, TADA1, PKP4, FMN2, PSMA5, MYO18A, CTSA, EXT1, FBXO32, TMEM231, GRIK2, GNG12, FAM135A, SLC20A2, TANC1, RNF170,
SPCS3, ILF3, TNFRSF19, ABI2, NKTR, ODC1, UBAP2L, SLC25A12, XYLT1, BTG2, HEPACAM, COL12A1, LYST, IDH3A, TNRC6B, IP6K3, DSCR4, CDH10, VAMP4, SYT16, PRDM4, MLF2, CD24, GPD1L, UBP1,
FAM91A1, TRIM39, MCM9, ATP8B1, NXPH1, DTWD2, E2F6, RBM15B, ETV6, VEZT, HSD17B12, RNF166, VSX2, USP33, RBM27, SPAG9, RGL1, MAGT1, NEDD4L, KCNAB2, GLCCI1, RLF, TGFBR2, BTG1, LMO3,
MKRN2, FBN1, ARL1, SEL1L, TOMM40, RBBP5, EPHA10, KLF12, NALCN, COL4A4, TRPS1, HMX1, IKZF2, SLC7A8, SOCS7, MAP3K20, PTCHD1, DMD, C18orf54, CEP68, PALM2AKAP2, CEP41, COG2, PARP8, NAMPT,
TRERF1, IGSF3, LEAP2, DOCK4, PPP1R21, LMLN, TMEM218, C1QTNF3, MYLK4, ADGRG6, CAPZB, TSPYL5, SLC26A7, MAP3K8, TMEM178B, GSDMA, KIAA1549, FBXO11, DNAJA4, PCGF5, PLEKHF2, ASH1L, C10orf90, SLC35F2, INSM2,
LNX2, NPM1, ZNF831, PCNX1, ZDHHC23, MAF, BEX3, REV3L, EHHADH, THUMPD2, SORBS2, TNS1, CDK12, JOSD1, UCHL5, SMURF1, PATZ1, NEO1, ZNF300, UCP3, LZTS3, GDAP2, CCNT2, GALNT2, SERTAD2,
BCAN, DAZAP2, EREG, GRIA3, TMEM184C, ANKRD27, ZMIZ1, NSD3, NOX4, ADCY5, AFF2, H2AZ2, RARG, CSRNP3, HERC2, LUZP2, ATP5PB, CDC73, TXLNG, DDX46, CRTAP, HS6ST1, PACRGL, C1orf52, KAT6B,
GNAO1, ZNF106, STARD13, ELAVL1, SETD7, CALML4, RBFOX1, CAPRIN1, OST4, EVI5L, NDC1, FGF14, EEF1A1, CHURC1, FAM120C, TRARG1, ITIH5, ORC1, VGLL3, GLCE, WWTR1, PDK1, NLGN4X, RABL3, PCBP2,
RCOR1, SCAF8, TMEM156, DHODH, LMX1B, HMG20A, SLC35F1, SMARCA2, BCL7B, RETREG1, SOWAHC, MN1, BLTP3A, TUSC3, POLD3, FAM8A1, ERGIC1, LRRC59, DMC1, CD28, SRCIN1, BCL2L11, FOXO3, AEBP2, KRT85,
SPTLC3, GAPVD1, SLC17A3, ACHE, FOXO1, IRF1, RABEP1, FZD4, VSX1, SSX2IP, HMGB1, DYRK1A, JMY, CBX5, UBE2B, ANK3, ALKBH5, SNX10, ATP6V1C2, NFIX, ARX, XPR1, RALGAPA2, ST8SIA3, KCNAB1,
PPP4R3A, TOX, LURAP1, TSPAN2, GPAM, PRICKLE1, KCNQ3, RAB22A, PGK1, PLEKHA2, FZD10, ARL3, ZNF644, STAT2, PPP1R2, DUSP7, SEMA5A, CPEB2, DMWD, GIPC2, CHST6, ZC3H12C, RFLNB, ZBTB18, LINC03122,
TOM1L2, MYO10, BPNT2, NEUROD2, CNTNAP2, EPHA8, TIGD3, BPTF, ARID2, FAM76A, FSTL1, ZNF292, ZBTB8A, MYT1L, ADGRL1, MAGI2, ANK1, UBE2D3, TSPAN14, ITCH, RPP14, SMLR1, FUNDC2, RREB1, KRAS,
ASIC1, NR2C2, FMN1, NOVA1, KIAA1755, GPR12, CCDC141, SRRM4, SHOX2, KLHL31, ERBB4, ACER3, USP14, CBL, PRR14L, MAFG, SLC44A2, NFATC1, CNBP, ZC3H12B, LGI2, RND2, AMER1, RAB2A, THRB,
TCEANC2, FBXO33, GPR173, CLASP2, TSPAN33, PTGER3, NIBAN1, KPNA4, USP24, ZDHHC21, RNF169, ATRNL1, NRP2, TMEM135, NMT2, PARVA, DSG3, TIA1, FNIP1, ZFAND5, TLR4, RBM20, LSAMP, RDH10, C3orf70,
MEIS1, NACC2, BCL2, ZBTB40, URM1, MFAP3L, KCTD10, UTP14C, ARNT, L2HGDH, CHL1, PDE4D, PKIA, UHMK1, SSH2, FZD1, AGPS, CTDSPL2, KCNN3, KDM7A, ACVR1C, DCX, SYT9, IPCEF1, PTGR3,
GEN1, HAPLN4, SYNPO2, PTPRT, PDP2, CELF2, DIXDC1, TMEM242, PSD2, SH3PXD2A, ANTXR2, HUNK, RORA, ZDHHC3, ASPNAT, INO80D, KLHL15, ARFGEF3, ADARB2, ATG12, MSRB3, MFAP3, PURA, PCDH7, MOB1B,
ZNF652, NFAT5, HIC2, CUX1, SMAD3, RIC3, DNAJC18, PHF14
